Organism: Canis lupus familiaris
Source: Gene Ontology annotations
Aspect: biological process
Further genes annotated only to more specific terms: 652
Evidence codes: IBA biological aspect of ancestor; IEA electronic annotation

Genes annotated directly: involved in, IEA (75):
GABRB2, CHRNE, PIEZO1, GLRB, LOC606856, SFXN2, GRIK5, ATP13A4, GJA1, CATSPER2, SCNN1D, SFXN4, GRIK1, CALHM3, GRIK4, GABRR2, GABRG2, TMC2, GABRA5, GRIK3, GABRB1, GLRA3, SFXN1, P2RX4, GABRE,
GABRA1, GRIN3A, GRIA1, ASIC3, CATSPER3, GABRA4, GABRG1, TMC5, SLC5A6, KCNK3, CLCA2, GRIA4, GABRA3, TMC4, TMC3, TPC3, TRPA1, GABRP, CALHM1, TMC1, SFXN5, GABRD, GJC1, GLRA4, SFXN3,
CATSPER1, CALHM5, TMEM266, GRIA3, GABRQ, GRIK2, TMC7, CATSPER4, TMC6, CFTR, GLRA1, GRIA2, GABRG3, GLRA2, GRIN3B, ATP6V1F, GRID2, TRPV1, GABRB3, ATP13A5, PIEZO2, GRID1, TMC8, GABRA2, GABRA6

Genes annotated directly: involved in, IEA; IBA (22):
- CHRNA1 (cholinergic receptor nicotinic alpha 1 subunit)
- CHRNA10 (cholinergic receptor nicotinic alpha 10 subunit)
- CHRNA2 (cholinergic receptor nicotinic alpha 2 subunit)
- CHRNA3 (cholinergic receptor nicotinic alpha 3 subunit)
- CHRNA4 (cholinergic receptor nicotinic alpha 4 subunit)
- CHRNA5 (cholinergic receptor nicotinic alpha 5 subunit)
- CHRNA6 (cholinergic receptor nicotinic alpha 6 subunit)
- CHRNA7 (cholinergic receptor nicotinic alpha 7 subunit)
- CHRNA9 (cholinergic receptor nicotinic alpha 9 subunit)
- CHRNB1 (cholinergic receptor nicotinic beta 1 subunit)
- CHRNB2 (cholinergic receptor nicotinic beta 2 subunit)
- CHRNB3 (cholinergic receptor nicotinic beta 3 subunit)
- CHRNB4 (cholinergic receptor nicotinic beta 4 subunit)
- CHRND (cholinergic receptor nicotinic delta subunit)
- CHRNG (cholinergic receptor nicotinic gamma subunit)
- HTR3A (5-hydroxytryptamine receptor 3A)
- HTR3B (5-hydroxytryptamine receptor 3B)
- HTR3C (5-hydroxytryptamine receptor 3C)
- HTR3E
- LOC478649 (5-hydroxytryptamine receptor 3C-like)
- LOC488101 (5-hydroxytryptamine receptor 3C-like)
- ZACN (zinc activated ion channel)

GO term: monoatomic ion transmembrane transport
A process in which a monoatomic ion is transported across a membrane. Monatomic ions (also called simple ions) are ions consisting of exactly one atom.
Identifier: GO:0034220
Synonyms: ion membrane transport; transmembrane ion transport
Parent terms: is a monoatomic ion transport; is a transmembrane transport
Child terms with annotated genes: establishment or maintenance of transmembrane electrochemical gradient (6); monoatomic cation transmembrane transport (614); monoatomic anion transmembrane transport (116)
